# ENDOSOMAL SORTING AND TRAFFICKING

Organism: Homo sapiens
Source: Enrichr library CM4AI U2OS Protein Localization Assemblies
Set type: subunits of a protein complex or assembly
Resource: https://cm4ai.org/

Genes (34):
AMHR2, AP1G1, AP1S1, BIRC6, CD63, COMMD7, EEA1, FLOT1, HBQ1, KIF20B, LAMTOR1, LAMTOR4, PPP1R21, PPT1, RAB5A, RAB5C, RRAGB, RRAGC, S100B, SCAMP3, SCAMP4, SLC12A4, SNX17, SNX6, STARD3NL,
STX6, STX8, TMEM106B, TMEM192, TNPO3, VAMP7, VPS26A, VPS35, WASHC2A
